Compton-North congenital myopathy
Rattus norvegicus, Alliance of Genome Resources disease annotations

A congenital myopathy that has material basis in homozygous mutation in the CNTN1 gene on chromosome 12q12 and that is characterized antenatally, by fetal akinesia, intrauterine growth restriction and polyhydramnios, and, following birth, by severe neonatal hypotonia, severe generalized skeletal, bulbar and respiratory muscle weakness, multiple flexion contractures, and normal creatine kinase serum levels.

Identifier: DOID:0080101
Synonyms: CMYO12; CMYP12; CNTN1-RELATED CONDITION; congenital myopathy 12; MYPCN
Parent terms: is a autosomal recessive disease; is a physical disorder; is a congenital myopathy; is a congenital myasthenic syndrome
Evidence codes: IEA electronic annotation

Associated genes (1):
- Cntn1 (contactin 1): implicated via orthology, IEA based on CNTN1 (Hsa), Cntn1 (Mmu)
